Organism: Homo sapiens
Source: Gene Ontology annotations
Aspect: molecular function
Evidence codes: ISS sequence or structural similarity

Genes annotated directly (1):
- AQP9 (aquaporin 9): enables, ISS

Further genes annotated to more specific terms (6):
SLC28A1, SLC28A2, SLC28A3, SLC29A1, SLC29A2, SLC29A3

GO term: pyrimidine nucleobase transmembrane transporter activity
Enables the transfer of pyrimidine nucleobases, one of the two classes of nitrogen-containing ring compounds found in DNA and RNA, from one side of a membrane to the other.
Identifier: GO:0005350
Synonyms: pyrimidine base transmembrane transporter activity
Parent terms: is a nucleobase transmembrane transporter activity
Child terms with annotated genes: uracil transmembrane transporter activity (3); pyrimidine- and adenosine-specific:sodium symporter activity (4)
